SOX2 (SRY-box transcription factor 2)
Homo sapiens, ChEA3 tissue library, ovary

Content: genes co-expressed with the factor in samples of this tissue

Co-expressed genes (300):
SELENOV, ALG8, BPIFA2, EID2, CLNS1A, HES3, OTX2, TFPT, LIN28A, VAT1L, RPS16, RPS17P1, CER1, KCTD21, TSHR, POU5F1, WNT8A, PLD3, SLC16A14, GET1P1, PSMC4, TRHDE, PMEL, PAK1, FBL,
ART5, MED29, DLL3, THRSP, COL2A1, AC008984.6, AC090774.2, SAMD4B, EPHA3, POP4, RP11-640N20.9, MBOAT7, TM7SF2, NDUFC2, MDK, TSEN34, TUBB2B, TMC4, PTN, MRPS6, SPSB4, VRTN, THAP12P1, RP11-81M19.3, PRTG,
RP11-169K16.8, CACNG4, NKX1-2, RP11-438P9.1, DYRK1B, SERTAD3, RP11-132A1.6, RP11-61N20.3, GNG2, RPS3, RP11-486M3.3, GHRH, PRX, SUPT5H, CA2, COX7B2, VAV3, SLC2A9, WSCD2, SOX21, FGFBP3, MLN, RP11-83M16.4, CTNNBIP1, KRT8,
WNT10B, RP11-483E23.4, EXOSC3P1, YIF1B, RP11-529A4.12, ZIC2, CCNP, GYG2, TIMM50, AP000580.1, RP11-29O6.2, RP1-302G2.5, RLN2, SLC25A1, MAD2L2, PCTP, OTULINL, PRPF31, FADS2, RP11-241F15.9, PGD, SERP2, PAK4, FAM117A, NDUFA3,
XKR8, SLC49A4, PELI1, KPNA1, RP11-529A4.7, ERICH2, AC004754.3, PDE7A, APBB1, PRSS12, RP11-318G8.1, FNDC10, GFRA3, DSCR4, TRAF4, RPL22P22, GUCA2B, HOXA5, CLYBL, RP11-168A11.4, TMEM100, AKT2, C4orf51, CNOT3, EDNRB,
RPS16P8, BEX4, INTS4, PAMR1, TUBB2A, SEMA5B, BEX2, PHF13, FAM162A, PRRT3, CFAP298, FRAT2, DNAJC11, ANKRD34B, ERG28, FST, KLHDC8A, ZSCAN10, FRMD5, TBATA, THAP12, HMGN1, RUVBL1, SLC25A33, SMIM1,
AC012354.8, BPIFB1, GBX2, SERPINH1, TAC3, ILDR1, CSPG5, HAUS4, PLEKHB1, DTX4, PARK7, SOX3, KRT19P1, TENM3, WNT1, RP11-715J22.1, FKBP3, CAMTA1, HOXA4, MARCKSL1, CP, ARL4D, RPL23AP28, SMIM43, RER1,
EFNB3, ATP5PF, CMTM8, MUCL1, DTNB, HOXA2, BPIFB2, ADORA1, MIX23, SLC2A12, COL26A1, CCNE1, AAMDC, MRPS12, NMU, CTSV, NIPSNAP1, RPL22P19, RPL39P38, RP11-510P12.1, SSX2, KRT19, RPL3P13, EEFSEC, DMRTA1,
OR8R1P, H2BW1, ASMTL, CPTP, CPNE4, NR6A1, PHGDH, TMSB15A, KLRG2, PRR15, SPATA2, RAD23BP3, TSPAN13, CNTNAP2, GDPD2, CTD-2144E22.11, SERTAD1, DSCR8, TUSC2, RAC3, PARD6A, DLX4, ATP5PO, TAGLN3, GBA2,
RPS9, LPCAT2BP, RP11-416K24.1, RPS3AP6, ACSS2, EFNA4, SPINT2, AC104534.3, HTR2C, NDUFB10, GMPR2, WBP1, LMO3, PHYHIPL, PFKFB4, RP11-591L14.1, TUT1, CNIH2, ECH1, LHX2, EPHX1, RP4-798A17.5, YWHABP2, MIS18A, FHDC1,
LMO1, RP5-1132H15.2, SBK2, RPL22, SIAH2, RNF208, UMPS, RSF1, RAB28P4, URI1, RP11-241K18.2, KLHDC3, CABLES2, EIF3M, SNRPD3, RGCC, PSMD8, COPS3, NSUN7, GNAS, AC104306.4, TMSB15B, GRAMD2A, C17orf58, NOP56P3,
SCGB1C1, GGT7, AC004556.1, RNF130, KRT18, B3GALT6, MRPS36P5, PRPSAP2, RP11-760D2.10, RBM42, BMP7, TPRG1L, RAB4A, C19orf47, RIPK4, SDSL, PYM1, DNAJC4, SYNGR3, RAB6B, PUM3, CLDN34, IFT57, RPS20P1, HINT2
